Organism: Dictyostelium discoideum
Source: Gene Ontology annotations
Aspect: molecular function
Evidence codes: IBA biological aspect of ancestor; IDA direct assay

Genes annotated directly (1):
- DDB_G0283453 (hypothetical protein): enables, IDA (part of sorocarp stalk development) PMID:22864416; IBA

GO term: diguanylate cyclase activity
Catalysis of the reaction: 2 GTP = cyclic di-3',5'-guanylate + 2 diphosphate + 2 H+.
Identifier: GO:0052621
Parent terms: is a nucleotidyltransferase activity
